# hsa-miR-625

Organism: Homo sapiens
Source: miRecords validated targets

Validated targets (1):
- NTRK3 (neurotrophic receptor tyrosine kinase 3): PMID 19370765
